# Caspase-8 deficiency

Organism: Homo sapiens
Source: Enrichr library Rare Diseases GeneRIF ARCHS4 Predictions
Set type: genes associated with a disease
Resource: https://www.ncbi.nlm.nih.gov/gene/about-generif

Genes (200):
ABTB1, ADAM8, ADCY7, ADGRE2, ADGRE5, AKNA, ALOX5, AOAH, APBB1IP, APOBR, AQP9, ARAP1, ARHGAP25, ARHGAP27, ARHGAP30, ARHGAP4, ARHGAP45, ARHGAP9, ARHGEF1, ARPC1B, ARRB2, B2M, BCL3, BTN3A1, BTN3A3,
C5AR1, CASP1, CASP4, CCDC88B, CCR1, CD37, CD4, CD48, CD53, CDC42SE1, CFP, CORO1A, CSF2RB, CSK, CTSS, CYBA, CYTH1, CYTH4, CYTIP, DEF6, DENND1C, DOCK2, DOCK8, DOK3, DPEP2,
EFHD2, ELF4, EVI2B, FERMT3, FGD3, FGR, FMNL1, GBP2, GMIP, GPSM3, GRK2, HCK, HCLS1, HLA-A, HLA-B, HLA-C, HLA-E, ICAM3, IKZF1, IL10RA, IL16, IL17RA, IL2RG, IL4R, IL6R,
INPP5D, IRF1, IRF5, IRF9, ISG20, ITGAL, ITGAX, JAK3, JAML, KLF13, LAPTM5, LCP1, LCP2, LGALS9, LILRA6, LILRB1, LILRB2, LILRB3, LITAF, LPXN, LRRC25, LSP1, LYN, MAN2B1, MAP4K1,
MOB3A, MPEG1, MX2, MYD88, MYO1F, MYO1G, MYO9B, NADK, NBEAL2, NCF1, NCF1B, NCF1C, NCF2, NCF4, NCKAP1L, NFAM1, NFKB2, NINJ1, NLRC5, NOD2, OAS2, OSCAR, PARP14, PARVG, PIK3AP1,
PIK3CD, PIK3R5, PILRA, PLCB2, PLEK, PLEKHO2, PPM1M, PPP1R18, PRKCD, PSD4, PSTPIP1, PTAFR, PTK2B, PTPN6, PTPRC, RAC2, RASAL3, RASSF5, RELB, RHOG, RIN3, RIPOR2, RNF149, RNF19B, RPS6KA1,
RUNX3, SAMSN1, SASH3, SBNO2, SECTM1, SELPLG, SH3BP1, SHKBP1, SIGLEC9, SIPA1, SIRPB1, SLC15A3, SMAP2, SP110, SPI1, SQOR, STAT5A, STAT6, STK10, STK4, STX11, STXBP2, TAGAP, TAP1, TBC1D10C,
TBXAS1, TCIRG1, TEP1, TFEB, TGFB1, THEMIS2, TLR2, TLR8, TMC6, TMC8, TNFAIP8, TNFRSF14, TNFRSF1B, TNIP1, TRAF1, TRAF3IP3, TRIM22, TYK2, TYMP, VASP, VAV1, VSIR, WAS, WIPF1, ZDHHC18
